Hyperimmunoglobulin M syndrome
Homo sapiens, DisGeNET, all sources

UMLS: C0272236
Class: Disease or Syndrome

Score 0.3 or more (3):
- CD40 (CD40 molecule)
- AICDA (activation induced cytidine deaminase)
- UNG (uracil DNA glycosylase)

Score 0.1 to 0.3 (1):
CD40LG

Score below 0.1, mostly text-mined (8):
- PIK3R1 (phosphoinositide-3-kinase regulatory subunit 1)
- CHI3L1 (chitinase 3 like 1)
- FCER2 (Fc epsilon receptor II)
- IL2 (interleukin 2)
- MRC1 (mannose receptor C-type 1)
- REL (REL proto-oncogene, NF-kB subunit)
- CDR3 (Cerebellar degeneration-related autoantigen-3)
- IKBKG (inhibitor of nuclear factor kappa B kinase regulatory subunit gamma)
